GO term: nucleoside diphosphate kinase activity
Species: Homo sapiens
Database: Gene Ontology annotations
Description: Catalysis of the reaction: ATP + nucleoside diphosphate = ADP + nucleoside triphosphate.
Identifier: GO:0004550
Synonyms: nucleoside-diphosphate kinase activity
Parent terms: is a phosphotransferase activity, phosphate group as acceptor; is a nucleobase-containing compound kinase activity
Aspect: molecular function
Evidence codes: IBA biological aspect of ancestor; IDA direct assay; IEA electronic annotation; TAS traceable author statement

Genes annotated directly (15):
- AK7 (adenylate kinase 7): enables, IDA PMID:23416111; IEA; IBA
- AK8 (adenylate kinase 8): enables, IDA PMID:23416111; IEA
- NME1 (NME/NM23 nucleoside diphosphate kinase 1): enables, IDA PMID:12972261; IDA (has input dTDP(3-); has output dTTP(4-)) PMID:16313181; IDA (has input IDP(3-)) PMID:1851158; IDA (has input UDP(3-); has output UTP(4-)) PMID:19956735; 6 more
- NME9 (NME/NM23 family member 9): enables, IEA
- AK5 (adenylate kinase 5): enables, IDA PMID:23416111; IEA; IBA
- AK1 (adenylate kinase 1): enables, IDA PMID:23416111; IEA
- NME6 (NME/NM23 nucleoside diphosphate kinase 6): enables, IDA PMID:10618642; IDA PMID:37770567; TAS; IEA; 1 more
- AK4P3 (adenylate kinase 4 pseudogene 3): enables, IEA; IBA
- CMPK2 (cytidine/uridine monophosphate kinase 2): enables, IDA PMID:23416111; IEA; IBA
- NME2 (NME/NM23 nucleoside diphosphate kinase 2): enables, IDA (has input dTDP(3-); has output dTTP(4-)) PMID:16313181; IDA PMID:1851158; IDA PMID:25679041; IDA PMID:9488696; 2 more
- AK9 (adenylate kinase 9): enables, IDA PMID:23416111; IEA; IBA
- NME3 (NME/NM23 nucleoside diphosphate kinase 3): enables, IDA (has input dTDP(3-); has output dTTP(4-)) PMID:11277919; IDA PMID:30587587; IDA PMID:39337255; IEA; 1 more
- CMPK1 (cytidine/uridine monophosphate kinase 1): enables, IDA PMID:23416111; IEA
- NME4 (NME/NM23 nucleoside diphosphate kinase 4): enables, IDA (has input GDP(3-)) PMID:10799505; IDA (has input dTDP(3-); has output dTTP(4-)) PMID:16313181; IDA PMID:18635542; IDA PMID:23150663; 3 more
- AK4 (adenylate kinase 4): enables, IDA PMID:23416111; IEA; IBA

Shown not to apply (2):
- NME7 (NME/NM23 family member 7): enables, IDA PMID:16313181; IDA PMID:24807905
- NME5 (NME/NM23 family member 5): enables, IDA PMID:16313181; TAS PMID:9742940
